19837975-TableS1
Homo sapiens, Harmonizome dataset GeneSigDB Published Gene Signatures

Study: PMID:19837975
Link: http://genesigdb.org/genesigdb/signaturedetail.jsp?signatureId=19837975-TableS1
Set type: PubMedID
Association: gene-PubMedID associations by PubMedID of publication reporting gene signature
Measurement: association by data aggregation

Genes (597):
MLF1, NFYA, MT1X, RXFP1, DAPK1, GPATCH2, TCEAL7, HLF, PTER, TIMP3, ABAT, METTL15, HMGCR, FGD5, GSTT1, BAZ2B, TESPA1, MICU3, H1-2, TRIM16L, PTPRE, NEK7, SLC8A3, SETX, IL1B,
DMXL1, H2AC6, USP34, ANKRD46, ZNF283, RHOB, STXBP5, APOBEC3B, TCF12, DNAJA4, CTSG, PIGF, GABARAPL3, NAPSB, FAM171B, SCARNA13, ZNF542P, RBM47, TPBG, PCDH9, GPRASP2, CARF, PCMTD1, CYBRD1, IFI30,
LRCH3, TRIP11, PLSCR4, H2AC8, KANSL1, NAP1L2, ADA2, NLRC3, TIAM2, ITGB8, MMRN1, DSG2, EPAS1, DYNLT5, IRF5, PLCB4, SLC44A5, EGR1, FSD1L, SLITRK5, ZNF17, BRI3BP, MIRLET7I, ERG, NKTR,
SERPINB2, ANTXR2, ALAS2, CDK6, ZNF721, RC3H2, WDR17, POLR1B, AKT3, HLA-DQA1, LIMCH1, HOMER3, ADAMTS1, CLN5, ZNF189, KATNBL1, H2AC15, ATP6V1H, RMND5A, KIF21A, CBFA2T2, TM4SF1, FTX, TTC7A, TOM1L1,
S100A10, CYYR1, ZNF124, FOSB, ARG2, ZMAT3, TBCEL, BACH2, LACC1, RAB22A, DISC1, TYROBP, NIPSNAP3B, PMAIP1, FAM3C, ZNF471, GNAI1, FNDC3B, IL18R1, ZC3H12C, MOSMO, ALG10, USP3, ZBTB43, S100A9,
VEZT, RIPOR2, POLI, VGLL3, ACVR1, RAB27B, SLC16A6, NKIRAS1, CLIP4, STAM2, F2RL1, HLA-DPA1, GAB1, BBX, KLF6, SPATA6, TTC33, USP15, ZNRF2, GNLY, APPBP2, TRPS1, SPOCK3, RASA1, ZMYM1,
SHANK3, MEF2C, LRRC34, ITPR1, MIR21, UPP1, PAQR8, RBM25, C1RL, BICD1, QSER1, MAP2K4, MYL4, CFD, NLK, ANXA1, ZNF285, ZNF148, MANEA, HOXB3, APC, CTTNBP2NL, CFH, ZNF140, MT1E,
TNFAIP8, IDS, FGR, RECK, PGBD2, PHTF1, CD109, GOLGA8B, MIR568, ANKRD28, ZNF605, ST8SIA4, NAPEPLD, RNF217, H2BC4, KLHDC1, ZNF883, FUS, TTC14, HSPA1A, THBD, TTLL11, CHD2, TUBB2A, TSC22D1,
SLC60A2, LYZ, TTC3, JCHAIN, CSTA, SMIM14, VWF, PKLR, ZNF280D, RASGEF1B, ZDHHC21, ZNF623, RBPMS, CAMK1D, CITED2, C21orf91, FAM135A, SCYL3, RBM12, RASGEF1A, ZNF260, TRMT1L, MRC1, ZNF718, FST,
NME8, H2BC5, GIMAP6, ROBO1, ADAM1A, NKAIN2, ZNF420, HNRNPU, CEP68, BCL11A, SLC35B3, HTR1F, BRD7, CREBZF, H2BC7, AZU1, HSPA1B, FBXL4, ZNF253, TRIQK, MAF, TMEM200A, DDX17, ADGRG6, DNAJC3-DT,
AKTIP, LINC00205, CLEC7A, DOCK10, FAM209B, RBM33, SIMC1, IRAK3, CREBL2, ZBTB38, AUTS2, CCSER2, NRDC, MYCT1, BKGD, ARMCX2, G2E3, IDH1, ADM, AGPAT5, LDOC1, OGT, SLC25A27, KDM6A, BMPR1B,
PYGM, FHL1, IFI27, TTF1, CARD8, LPAR6, CTSH, ELANE, SLC26A2, WHAMM, GUCY1B1, GPBP1, SNX9, HBEGF, ANKRD6, SCN9A, PLAGL2, PDGFD, KLHL13, CCDC181, MEIS1, PAWR, ZNF697, PLAUR, BMP2K,
NUDT12, MARCKS, SEPSECS, IFI6, LCORL, BET1, FCER1G, PPM1A, SLC22A4, MXD1, MTARC2, TMEM177, GUCY1A1, LRRC70, PRKG1, DHRS9, TMOD2, H3C10, PRTN3, TMEM163, NUDCD1, STRAP, SPP1, DIRAS3, METRNL,
RFX3, CYSLTR1, CYP2E1, PTGS2, MIR155, CNST, H2BC21, TFEC, VWA5A, KIAA0087, CASD1, CREBRF, ERICH1, FEM1B, INSIG2, ALOX5AP, GPC6, CAVIN2, TANC1, PCGF5, HMOX1, TMEM87B, MED31, ABCA1, TTLL5,
RHOBTB3, TAGAP, ANKRD37, UBE2V2, OASL, IFT70B, OLFML2A, SLC20A1, ARL4C, ARL10, ERGIC2, SERAC1, MT1H, NEURL1B, HBA1, CXCL2, SOD2, MYLK4, SOS1, B4GALT6, RSPRY1, CHRM3, MPO, PDCD4, CXCR4,
SEL1L3, LMBR1, KMT5B, BEX5, H2AC11, ISG15, DMD, ZKSCAN7, TCF4, GIMAP7, HLA-DOA, ANGPT1, CALN1, LRRC1, CA13, RNF149, HERC5, PLCL2, PPP1R9A, ZC3H13, MSANTD2, RNASE3, NUP62CL, MAT2A, NPAT,
RAPGEF2, TBC1D32, EZR, TMEM45A, ZNF81, ZDHHC13, PRDM5, MLLT3, USP53, RBM12B, SLC26A11, CCDC18, HEMGN, APH1B, CEBPB, KRT13, METTL4, ABCA5, NMRK1, RAB39B, S100A8, SLC35F5, UBTD2, EMSY, EGFL6,
MPDZ, HERC4, TNFSF4, CYB5B, LNX1, CTSE, RAB20, TMEM178A, FRMD4B, KLF2, PCNX4, PDXK, TMEM182, NFKBIZ, FAM30A, ARMCX4, OCLN, SHTN1, NBEA, LMO2, PLBD1, MPZL2, TIGD7, CEBPD, CXADR,
WASH6P, ZNF239, CYRIA, FNBP1, PCIF1, DNAJC16, BBS10, H2BC12, ETNK1, GALK2, CSTF3, MCTP1, FCN1, TNRC6B, TAOK1, TTLL7, KRCC1, H2BC8, EMCN, NHLRC3, H3C4, PBX1, CXCL3, IFT80, ATL1,
KLF4, EPG5, NAP1L3, RGS18, VCPIP1, DNM3, PDCD2, IKBIP, LAPTM4B, ZNF404, RFX7, SLC25A36, TMEM106A, TRIM13, IKZF2, HPGDS, PTBP3, MIR221, LY86, TIPE2, STXBP6, INPP4B, TMEM273, LMLN, PIM1,
STAMBPL1, MDM2, TPD52L1, COL5A2, TMCC1, LEPR, ITGA2, KDSR, PPP4R3B, MERTK, MIR99AHG, MT1G, ZNF44, PARD6B, STON2, DUSP1, NFIB, PIEZO2, AKAP19, EREG, CEP70, EPSTI1, GAS2, LCMT2, S100A12,
H2AC19, VNN1, DUSP2, CFHR1, MPHOSPH6, EPB42, FAIM, IL10RA, PLD1, LGALS1, LGALS3, RAB27A, MECOM, SOHLH2, NSUN7, AHSP, DSEL, TC2N, RAB14, MAST4, SLC24A1, JRKL, HK2, MUC4, ZNF200,
MAFB, PTPN13, HAL, IL33R, MEG3, FREM1, TMEM64, C6orf120, CMAHP, ANKRD50, SERPINA1, TTN, ZC3HAV1L, SLC30A1, MGAT2, SOCS2, SSBP2, G0S2, NABP1, HDAC9, CCNL1, ZNF616, KLHL23, SFXN1, PIGM,
FNIP1, PHLDB2, UROD, ZKSCAN1, SATB1, MS4A3, S100P, SPTLC2, PDE4DIP, SUN1, AHI1, DHFR2, ELOVL7, ITPRIPL2, HNRNPA2B1, ZNF23, P2RY1, SLC7A7, SH3GL3, VIM, PCNX1, AMY1C
